GO term: fatty acyl-[ACP] hydrolase activity
Species: Escherichia coli K-12
Database: Gene Ontology annotations
Description: Catalysis of the reaction: a fatty acyl-[ACP] + H2O = a fatty acid + H+ + holo-[acyl-carrier protein].
Identifier: GO:0016297
Synonyms: acyl-[acyl-carrier protein] hydrolase activity; acyl-[acyl-carrier-protein] hydrolase activity; acyl-ACP hydrolase activity; acyl-ACP thioesterase activity
Parent terms: is a thiolester hydrolase activity
Aspect: molecular function
Evidence codes: IEA electronic annotation

Genes annotated directly (1):
- tesA (multifunctional acyl-CoA thioesterase I and protease I and lysophospholipase L1): enables, IEA
